polyamine transmembrane transport
Macaca mulatta, Gene Ontology annotations

The process in which a polyamine macromolecule is transported across a membrane.

Identifier: GO:1902047
Parent terms: is a polyamine transport; is a transmembrane transport
Child terms with annotated genes: spermine transmembrane transport (1); spermidine transmembrane transport (1)
Aspect: biological process
Evidence codes: IBA biological aspect of ancestor; IEA electronic annotation

Genes annotated directly (5):
- ATP13A2 (ATPase cation transporting 13A2): involved in, IEA; IBA
- ATP13A3 (ATPase 13A3): involved in, IEA; IBA
- ATP13A4 (ATPase 13A4): involved in, IBA; IEA
- ATP13A5 (ATPase 13A5): involved in, IBA
- SLC45A4 (solute carrier family 45 member 4): involved in, IEA

Further genes annotated to more specific terms (1):
SLC22A16
